Set: MP:0002929 abnormal bile duct development
Species: Mus musculus
Database: Enrichr library MGI Mammalian Phenotype 2017
Set type: genes associated with a phenotype

Genes (10):
- Pkhd1 (polycystic kidney and hepatic disease 1)
- Onecut1 (one cut domain, family member 1)
- Sox17 (SRY (sex determining region Y)-box 17)
- Pdx1 (pancreatic and duodenal homeobox 1)
- Notch2 (notch 2)
- Jun (Jun proto-oncogene, AP-1 transcription factor subunit)
- Mks1 (MKS transition zone complex subunit 1)
- Arl3 (ADP-ribosylation factor-like 3)
- Onecut2 (one cut domain, family member 2)
- Rpgrip1l (Rpgrip1-like)
